Disease: Coloboma of optic disc
Species: Homo sapiens
Database: Orphanet rare diseases and associated genes
Description: Coloboma of optic disc is a rare, genetic, developmental defect of the eye characterized by a unilateral or bilateral, sharply demarcated, bowl-shaped, glistening white excavation on the optic disc (typically decentered inferiorly) which usually manifests with varying degrees of reduced visual acuity. It can occur isolated or may associate other ocular (e.g. retinal detachment, retinoschisis-like separation) or systemic anomalies (e.g. renal).
Identifier: ORPHA:98947
Parent terms: is a Congenital optic disc excavation; is a Congenital optic disc excavation of genetic origin

Associated genes (4):
- ABCB6 (ATP binding cassette subfamily B member 6 (LAN blood group)): disease-causing germline mutation(s), PMID:22226084
- FZD5 (frizzled class receptor 5): disease-causing germline mutation(s) (gain of function), PMID:26908622
- PAX6 (paired box 6): disease-causing germline mutation(s), PMID:12721955 PMID:16604056
- SALL2 (spalt like transcription factor 2): disease-causing germline mutation(s) (loss of function), PMID:24412933
